Organism: Rattus norvegicus
Source: Rat Genome Database disease ontology annotations
Evidence codes: ISS sequence or structural similarity

Genes annotated directly (1):
- Dmp1 (dentin matrix acidic phosphoprotein 1): ISS from MouseDO

Further genes annotated to more specific terms (1):
- Enpp1 (ectonucleotide pyrophosphatase/phosphodiesterase 1)

Disease: autosomal recessive hypophosphatemic rickets
A rickets that has material basis in autosomal recessive inheritance mutation in the DMP1 gene and is characterized by hypophosphatemia, rickets and/or osteomalacia and slow growth.
Identifier: DOID:0050949
Synonyms: DMP1-RELATED CONDITION; recessive hypophosphatemic rickets
Parent terms: is a autosomal recessive disease; is a Familial Hypophosphatemic Rickets
Child terms with annotated genes: Hypophosphatemic Rickets, Autosomal Recessive, 2 (1); Hypophosphatemic Rickets, Autosomal Recessive, 1 (1)
